CTCF LIVER MM9
Mus musculus (genes given as human orthologs), ChEA3, ENCODE ChIP-seq library

Content: genes bound by the factor in one ENCODE ChIP-seq experiment

Putative targets (1714):
ARHGDIA, BOLA2, GATAD1, FANCA, NDUFAF6, WDR38, ERICH2, TBC1D2, SIK3, LYRM9, RAB3IP, MYH11, PXYLP1, NDUFV1, ENDOV, ATL1, RPL37, DCTPP1, GALNT4, PIGW, EPS8, FAM156A, PDLIM7, CFAP43, CIB2,
EIF3F, RAE1, TMEM67, RFC2, CMYA5, PLPP5, RGS9, SCG2, RRAGA, AHRR, TNR, CLEC2D, ALG5, SHISAL2A, BTC, TBC1D25, CTC1, ITGA4, MT3, CENPI, PLCB1, CPSF1, GBE1, PRSS48, RWDD3,
PRR13, JAK2, FCHO2, JUP, LMTK2, GLI2, CUEDC1, UBE2E3, RCC2, PRRC2C, SCRT1, DPH7, ATG16L2, NECAP1, R3HCC1, GNAS, PDRG1, LIMK2, PIP5K1C, CCDC121, MYO1D, RPS5, NRIP1, RAPGEF1, SCT,
MAD2L2, TBX3, CRBN, NUDT8, PIPOX, IRF9, PLEKHG1, WNT9B, PCSK7, HIPK3, OMA1, UGGT2, CORO2A, SERPINB9, SLC30A5, ANKRD46, HTR3B, NECTIN2, RUFY2, METTL24, RASL11A, PCDHGA12, NIPAL3, NPPC, PCGF1,
UQCC2, CYB561, PHLPP2, SGCE, PGGHG, FAM199X, LONRF3, OTOS, CEMIP2, FXN, KIN, UACA, NUDT1, LRRC15, EDAR, GLB1, TDRD12, MGAT5B, TTLL4, UTP25, CNEP1R1, EOGT, CDK17, FRMD6, CTCF,
DIRAS2, NDRG3, SLC22A23, COBLL1, HOXB5, POLRMT, FBXO6, STK4, DGCR6, GOT1L1, MAT2A, DSTYK, RNF144A, FLII, ADAM17, VTA1, FBXL22, FXR2, GRHL1, PALS2, RPS4Y2, NDUFA12, RANBP9, DRC2, PDGFRL,
OCRL, CDK5RAP3, SCAF11, KLHL2, KIFC1, NFKB2, BRD7, ZCWPW1, TTLL13, PIK3R5, EXOSC8, HS1BP3, PLPP6, ARHGAP26, NSFL1C, BIVM, ZFP41, AREG, MAP3K15, IQSEC1, B4GALNT1, KLHL15, S100A13, GOSR1, P4HA1,
MAP4K5, CAB39L, GDI1, TAP2, TUBA1A, RAI2, B3GNT3, CTSO, MED4, GOLGB1, CXCR4, ADNP, TAF10, CNNM3, FGD6, EHD3, ATG16L1, SUFU, NCK1, ELOVL7, UIMC1, LAP3, BICDL2, RHBDF2, TSC22D3,
CCNY, GHR, MBD1, PHLDB1, VAMP5, MANEA, PCDHGA10, MSH3, ABCC5, DTX4, TMEM38B, DHFR, VTI1A, GTSF1L, CDC73, STK24, COG2, DPP8, FRS3, SLC25A37, MUS81, DUSP12, FAM219A, RPL13A, PEAR1,
CYP24A1, UBE3D, FMNL3, BOD1L1, BRWD3, OLFML2A, TMEM65, TEKT5, MRPS33, YWHAH, TOP3B, EFCC1, C1RL, SMIM1, USP42, POU2F1, CCDC85A, DHRS7, WWOX, PAFAH1B3, GCN1, KXD1, MRPS26, EFR3A, MAP2K7,
UBR7, RPL26, S100A6, LAMA1, HS3ST1, CDIPT, FAM3C, G0S2, ADCY2, SLC61A1, PLEC, TAFA2, PTHLH, NOL9, ATXN7L1, DGKZ, HOXC10, PPM1F, RPS14, NCKIPSD, PDE5A, ADCK5, BTF3, PTPRVP, DTWD2,
FHIP2B, NECAP2, SNORA44, PAIP1, TIMP2, H2AC25, ASB6, RPRM, ST3GAL1, ANKRD52, RUVBL2, TLR2, ALDH16A1, ANK1, GZF1, CCNA2, ZNRF2, HARS2, REPIN1, PRSS50, WIF1, MBD4, ARL2, RDH11, ARRB2,
IDH3G, NIFK, SATB1, BYSL, WRAP53, ACKR3, DNLZ, UQCC5, SEMA3D, RNF139, CLDN1, EGR1, CYB5R3, ECT2L, TTYH1, NACC1, PNPLA3, GTPBP4, SNHG5, EEF2K, ALKBH2, ASF1B, GRK4, DUT, GNG8,
CDS2, IKBKG, M6PR, NDUFS2, MAPK1IP1L, RNASEL, MCHR1, ADAMTS7, WDR18, HIC1, ZC3H14, SLC13A2, COL27A1, RND3, NPFF, NT5C, TLE3, YDJC, SCAI, SAP25, DBNL, CCNB1, POU5F2, IL27RA, GULP1,
PCED1B, CHRM4, RHOBTB1, INSC, RNF11, BRAF, UBQLN4, TRAM1, PMPCB, HCN3, CARM1, SLC50A1, KIF13A, MMAA, B3GALNT1, RPL10A, CD55, AIRE, RARS1, DBT, MTNR1A, EPS8L2, PARD3, NSMCE4A, PABPC4,
SNX11, SPTY2D1, APBA2, XRCC5, TYW3, SFR1, SNX19, FAR1, PNP, RCC1, CEBPB, LRRC75A, IL20RA, RRS1, SCN8A, BOLA3, SLC19A1, ALPL, PRPF18, LRRTM3, PSMD6, MYO1B, LIMD1, CCDC88A, SCARB2,
GLE1, RHOT1, ST6GALNAC2, YLPM1, RASAL1, DUSP1, PIGQ, MEAF6, TAFA3, OTUD3, SLC26A6, CDS1, TPR, DET1, ALCAM, RAB13, COIL, PEG10, TRIB2, SACK1D, CDK20, GIGYF1, CNPPD1, NME6, MAP3K9,
PRKAB1, FSD1L, DENR, NHLRC1, SYNJ2, EXTL3, IGSF11, SULF2, SMIM8, HDDC3, CREBBP, NDUFAF3, PFN4, HASPIN, PTPRM, MXI1, MIR1247, GSTM1, LMCD1, ZDHHC1, MRM1, KCTD6, FAM3A, TTC5, MARVELD2,
GDPD2, GSTO2, DNTTIP2, PPARGC1B, VWCE, PTPRU, GNPTAB, TMOD4, FNTA, NCALD, WNT1, FADS1, NEMP2, LGR5, SDK1, ABHD14B, EPN2, TCERG1, PRMT3, TATDN3, ATOX1, PARL, DEAF1, MSL3, ARPC3,
ABTB1, YAE1, GNL3L, SLC35F1, TMEM44, RFLNB, PRPF40B, AVPR1A, ITGA9, LRRC59, KIF23, APOO, MED23, RPLP0, SMIM12, CACYBP, CEP120, CENATAC, RNF14, VPS16, LMO1, GCC1, RTCA, CLU, RELT,
QPCT, NSG2, CTSA, CHST7, SELENOM, CCDC124, SCPEP1, PARM1, SLC7A7, CGREF1, PERP, RASGEF1B, CSNK2A2, MMP14, ADCY7, GIMAP8, CTBP1, DNASE1L3, SLC9A1, PHYKPL, PIH1D1, ZC3H12B, APPL2, NEK3, CYP1A1,
PRKAG3, CPLX2, MPPED2, MPC1, NOB1, ECD, COL23A1, COMMD1, POLR3A, TRRAP, CHD9, TAMM41, ZFP64, HMCN1, CHD1L, MRPL17, VLDLR, TMEM201, GOT2, SYBU, ATMIN, UTP6, TPCN2, PRKCH, DEGS2,
TRAF6, BAK1, NOMO1, YTHDF2, PARP3, PPL, ADSL, GRIN2B, GYG1, MET, ACOT2, AGFG1, CELF1, RPL36A, HPN, HECTD1, NOC3L, PTP4A2, MED20, RPS20, TRAPPC5, PEG13, RPGR, INTS14, DCAF4,
PCDHGA11, PCBP2, GIN1, EPHB3, ACOT11, MAPK9, SOX11, GFM1, ASCL4, TMEM191C, GORASP2, FARP1, ABCB4, MED12L, ADCY5, SMPDL3B, RO60, IGSF9, MTHFD2, QSER1, HIF1AN, PIGC, TEX261, TBC1D9B, WIPF2,
ADAMTS17, CHST15, TMEM126A, MRPL33, ELOVL1, ITGA10, SNORA17A, PCDHAC1, VAMP4, RAB2B, TESK1, MFHAS1, UCHL3, UTP3, MTDH, SORCS2, TENT5B, ECHDC2, EDARADD, NABP2, NR1I4, USP9X, RBM48, TMX2, MIR449C,
HNRNPDL, SEMA5B, MME, HAUS4, JRK, RPP14, LPAR3, MTHFD1L, LRRK1, ZCCHC9, FRG1, ECHDC1, NEU1, BACE2, NOX4, SPNS2, RPP21, GCLC, PINK1, ZCCHC4, ELOVL2, SCMH1, SSR4, SDC1, RGS6,
PPM1H, ANKRD39, IL6, AP3S1, ALDH5A1, KDELR1, WDFY2, GAA, PIK3C2B, TSFM, PPP2R2A, MRPL38, BTBD6, ENTPD2, TNFRSF21, ALG10B, PAIP2, TMEM14A, TCEA2, DNAJC12, ANKRD35, PAXBP1, SCO2, TOMM20L, NUDT5,
SOCS1, ATXN2L, ERRFI1, CELF5, CTSH, SPIN1, PCDHGB5, TACC1, BPTF, ALOX12, POGLUT3, SDF2L1, NME1, POLR2H, PDS5A, KL, CUL5, INTS7, KDM3B, ZBTB39, TAF1C, TMEM220, ALKBH7, DHX8, DHX16,
DAPK1, ESAM, STXBP4, MEGF10, MIR148B, TTLL6, ZBTB41, FUZ, DENND10, ZBTB42, NRXN2, AZI2, MC3R, TBC1D1, FAF2, GAB1, CDK5R1, TMEM134, SPATA3, GRPR, DOP1A, THAP11, ARL8B, YBEY, ESS2,
MBNL3, RIN1, NBEA, CRTAC1, PCED1A, BARX2, FOXA3, SNX18, SF3A3, TPPP3, OXCT1, SMARCD1, KLHL24, TMEM51, AMDHD1, SAV1, TCAM1P, MYRF, EIF5B, ERMP1, FAM124A, CCDC83, HCN1, RRP1, RGCC,
ARMC5, FNBP1, SLITRK5, SEMA3G, ELMO1, PPP2R5B, YIPF6, MREG, ITGA8, NUP210, LAMC3, PSMC3IP, HDAC10, SPNS1, RPS15, LIX1, AAAS, SNX24, RRP9, DHRS13, ZC3H7A, DAGLA, SPEF2, CCDC138, PDZD9,
SDAD1, SLC35B2, KPTN, LETMD1, CFAP184, PCDHB3, IFT38, NDUFA6, TBL1X, HAUS8, GEMIN4, BCL7C, DVL3, RBM45, GPX8, RHOC, THEM6, MIPEP, EBF2, RCBTB1, HSD17B8, PAFAH2, MRM2, ZBTB33, SRD5A3,
SLC37A2, PCDHGB6, TOR2A, S100A1, PTPRR, EPHB1, TSLIG3A, ERLIN2, MAPKAPK3, TXNRD2, NBEAL1, ATXN1L, DDX20, TIRAP, FBXL7, NECAB2, TMEFF2, ENTPD7, LRWD1, LRRC36, TSPAN1, TREX1, PLXNC1, INO80D, BCL2L1,
DNA2, EP400, SLC2A1, GJB2, SNHG11, TOR1AIP1, TNFRSF11A, MOB3B, TJP2, H4C14, CUX1, CHMP1A, FAM171A1, MARF1, CIZ1, BCL9L, TOMM5, KCNJ11, GLIPR2, GPR157, BOLL, NAA16, SNX17, FANCL, TIGD2,
MAPK3, RDH14, BECN1, B3GLCT, HBEGF, RUFY4, SLC16A10, MIF4GD, PPP1R9A, COG5, OVCA2, RBPJL, EXOSC6, POLD1, HEXB, ACOT9, TTC39C, C1QL3, SENP5, IDNK, LNX2, NDUFC1, SLAIN2, AKIRIN1, CDC123,
SUDS3, MAN2B2, SNX33, PCSK6, HSD3B7, FAM220A, CAMK2D, ATP6V1D, PIGO, NR1H3, TAF15, IL22RA1, AP1AR, OSBPL3, SHISA2, MLH3, ICAM4, UQCRC1, ASL, MSANTD1, MARCHF5, IFT46, RAB4B, PPP2CB, TIMM22,
CROCC, RNF141, TCTN3, MARK4, USP47, NDUFAF4, PRDM1, B4GALT6, CPE, FUCA1, MYO1H, INPP5E, OTUD1, TMBIM4, ZZZ3, HOMER3, DOCK8, NCOA5, AARS2, KANSL1, RPL5, RYR2, LIMD2, TRPC4AP, KATNBL1,
MYLIP, FOXL2, PSTK, MATN2, TRIO, HM13, SLC44A3, COG3, MRPS2, PGAM5, NUS1, STOML1, EIF3G, RPS6KA5, GATB, ZBTB45, NECAB1, DAAM1, ATP5MC2, HAUS7, MIOS, RAB32, CCDC88C, ADAMTSL5, SLX1B,
TMEM138, SH3PXD2A, CAPN5, NAAA, CUL4A, NDUFB10, DHX34, SPART, LIMK1, COMT, NAA20, ANP32B, ACCS, RFX2, ARRDC1, RHOU, CAMTA2, MAST1, LMBRD1, TPD52L1, CR2, PCDHB17P, DECR2, TRAPPC3, MSL3B,
GIT1, RINT1, PGAP6, TTC7B, COX11, SH3KBP1, CORO1C, RAB29, MC1R, TIMCC, MDM2, RASGEF1C, FAM187B, GNG2, RNF150, UBE2O, TFCP2L1, CALB2, TRMU, VPS36, KIFAP3, MARCHF7, MATR3, SLC47A2, CDH4,
ZBTB34, TMEM170A, MMP17, NAPRT, TWSG1, POLR3E, ARHGEF26, AP5B1, TMEM106C, SNAPIN, LRRC41, INSYN2B, SH3BP5, SMYD3, ASF1A, RDH10, BSCL2, LRIG2, SRP9, PCDHB8, SCARB1, RAB12, RTL9, TMC7, FDXACB1,
ANKRD6, MRAP, TBC1D4, DPY19L1, HAO1, FASN, ARHGEF28, CREG2, LY6G5B, TMED4, DVL1, USP51, HIBADH, CDK6, RPL32, EXT2, RNF8, SOWAHB, ATP7A, MIR187, AURKAIP1, MSRB2, THUMPD1, MELTF, DNAJC11,
CPNE4, GGT7, C1QBP, TTC34, NCEH1, C1QL4, WDFY3, HEBP2, ADM, ZMIZ1, ZNG1A, SLC25A38, ELAVL4, IGFBP7, NSUN6, VPS37D, FOXD2, UQCRC2, EID2B, FRA10AC1, DIO3OS, CAB39, SFN, PHKG1, BTBD17,
PAFAH1B1, CORO2B, BDH2, PCDHGC3, NOL7, SLC13A5, NDUFA3, CITED2, NRM, FYTTD1, ALPK1, FCHSD2, B3GALT6, KLHDC7A, CCDC110, RPL11, STIMATE, NKIRAS2, TPRKB, FBXO34, N4BP2L2, GYS1, NXPH3, HOXA5, UBE2I,
RAB42, RFFL, UXT, RNF34, RETREG2, FBXO3, KDM1A, CGNL1, CDC42BPG, MAP3K5, TNS3, POFUT1, ADRA1B, SETDB2, AVEN, FBXL16, ARHGAP39, PNISR, FUNDC1, PXDC1, INTS10, SYNGR1, CNTNAP1, NKD2, ASAP2,
MRPS16, EEIG2, SYCP2, DNMBP, PER2, ANAPC2, DYNC1LI2, YKT6, KCTD18, GC, TCHP, SNAI1, PRSS57, PREP, RNF215, CNIH1, EIF2S1, AIP, P3H4, PALM, AQR, MND1, CASP2, NCOA1, WDR37,
STOML2, MYO5B, CBX2, CFAP100, TSTD3P, DCAF10, PGBD1, B9D1, USP2, GNAZ, RHBDD2, SECISBP2, ESCO1, RSAD1, POLR2J, DISP2, PPFIBP2, RNF216, TMEM82, ATRNL1, PCDHGA5, TMEM150A, ADORA2A, PFKL, MADCAM1,
CCDC122, SNRPE, TINF2, TMEM221, RPRD1A, OSBPL7, SYNM, UPK2, DUS4L, ITGA2, TGFBR3, ABHD5, DDX41, SYT7, ITPA, AMIGO2, IFT122, LPAR1, PRADC1, DUSP28, MYO19, PKNOX2, GAS2L1, MAPK14, MVD,
ZPBP, ARL5B, RABGGTA, CRLS1, HOXC5, TAB1, TOX4, ADPRS, DCTN1, DEF6, CBL, PRRG4, MRPS14, SF3B2, RAD51D, ABCA3, UBXN6, SLC39A8, BCL2L13, SNCB, FBXO7, IRS1, SPAG6, GCLM, CAMK2G,
ELAC1, C1S, STK40, NCKAP1, GINS4, NRARP, SHROOM2, ELF4, MTHFD2L, SAAL1, KRT8, RTN4R, FNDC3B, RSPH6A, USB1, EHD2, ATXN3, MIR1199, DEF8, ATF7IP, POP5, APBB2, DDX24, FBXO47, BRPF3,
MRPL23, NDUFV2, CCDC126, LSM11, ZFP36, CUTC, SCAP, GNA14, FAM228B, BMS1, FLNB, ARRB1, DDB1, FAM161A, USP43, SGCZ, ADAP1, GSTP1, METTL25, AXIN1, CYB561D1, PCDHGB4, RSF1, SPG7, PRRC2B,
DNPEP, MFSD6L, PTPN2, MRPL11, LRRC42, ZDHHC18, CAPN2, GJA4, SLC22A4, XYLB, PLXNA1, DRC4, PPARD, IRAK2, NHS, LY6K, REXO1, DNM1L, SIK2, NPC1, GATA6, PAK1, XKR4, ATP5F1C, PCID2,
FBXO42, RUSC2, SESN3, SLC4A8, RPL36, CDH22, ADGRA3, TMEM208, THUMPD2, PPIP5K2, SCAF8, CRYZ, CAPRIN2, KCNH1, ZFC3H1, PRSS41, FBXL9P, MARVELD3, MAN2A2, PEX7, SLC24A4, SLCO3A1, SLC48A1, SERINC3, LHFPL6,
ZFP90, PLEKHG2, DENND6B, F3, ATAD2B, CPNE2, ISG20L2, ADRM1, SHCBP1, RIOX2, ABLIM3, COMTD1, TFEB, PLAGL2, SLC25A22, PRSS38, TRIM2, DDX47, KCNK13, PPARA, PCYOX1L, RPS17, SEC24B, WDR5, TSPAN9,
SPICE1, CERK, CEBPA, MDP1, AGPAT2, ARL4A, ERFE, SMARCC2, MC5R, PSMC4, TNFAIP3, SSNA1, TAL2, ANTXR1, CCDC90B, PDGFD, SCARA5, TLE2, VPS4A, AVL9, DTD1, ITGB4, SNHG7, MLST8, PIR,
EML4, LACC1, SNAPC5, PKM, PTPN9, TTPAL, MYL6, SLC37A1, SYN3, TCAF2, NR2C1, SWSAP1, IPO9, FLRT3, GTF2H2, XTBD1, RIPOR1, NSL1, POLR2C, RALGAPB, GALNT10, DNAJB9, AP4E1, SARS2, PPP1CA,
EZH1, ELOB, ILDR2, MAP4, APP, LRRC8C, THRB, SLC36A1, AMIGO3, ADPRHL1, RPL27, RPUSD2, RADIL, MIR718, CIDEB, PLEKHA2, SPAG1, TGFB1, EHD1, CAMK1D, POLM, ATP6V0D1, MCM3AP, DENND2D, PRDX1,
WDR81, TMPPE, RAPGEF3, RPS3A, TADA2B, MIR130A, PTPN7, STAG1, WDR41, PPP1R9B, SGO1, NOL11, COPG1, TOR1B, PHLDB2, IQGAP2, LPCAT3, PIEZO1, INTS1, FAM133B, RBM22, NLRX1, LSM4, PPIF, VAMP8,
SNX16, CENPS, CCDC177, MTUS2, ZFP2, GPR39, SMAP2, NIPSNAP2, TMEM242, FA2H, HUNK, DPYSL3, SH3GL1, SIK1, CCT7, MRPL39, OXR1, SNORD110, RNF214, MPND, GET1, PXN, ALDH7A1, RNF122, FAM229A,
SCRN2, CDK14, PDS5B, RFC3, FAM222A, AMFR, TRIM69, PCNX1, MED15, SPR, ANKRD44, EXOG, ENC1, SETD2, ZC3H7B, FIGNL1, CHSY3, DHTKD1, VEZT, SAT1, CMTM6, ING5, TMEM101, E2F5, MAP2K1,
LIG4, KLHL11, FPGS, USP27X, PRKAA1, AAMDC, SRF, RBM15B, SEMA3F, DISP3, ZC3H15, NAE1, TMEM45B, ST6GAL1, IRAK1, PSMD1, CCBE1, MYO9B, MED11, TOMM22, FBXO17, LHFPL7, MCPH1, CRISP2, CLPB,
SNORA61, DNM1, MOGS, UBXN2A, NPEPL1, NUDT17, FGFBP3, CBR3, DIP2B, GRK5, BRK1, KCTD19, ATP6V1G2, CAPN1, KRTCAP2, TSLIG3B, ENTPD6, AMZ2, API5, UNC5B, PCDHGB7, TARS3, GPR160, SBK2, ROR1,
NDUFAB1, CERS5, METTL5, SCN3A, SOS2, PSMC6, SLC35E4, PPA2, FIBIN, TRPM5, SH3RF1, IFFO1, RTN4, DKK1, AP5S1, COL6A2, TUBB2A, COX15, PLD2, RBM17, DNAJC22, CEP85, FOXRED2, STAG2, BAMBI,
STOX1, SORL1, ACSS2, SLC75A1, EIF2B4, MIR762, VTI1B, VEGFC, F13B, ZNF250, ZMYM2, SH3GLB2, KAT2B, CXCL1, DDX46, NLE1, DDX18, RTBDN, CSF1, TLR3, PPP1R14A, UNC13D, ABCA2, SLC39A13, PHRF1,
SNX21, NDUFB7, PCNT, COX14, SFXN3, KIF1B, FAM171A2, PLCB3, MTMR6, CENPB, SLC25A45, TONSL, SHC4, VPS18, ZNF638, TACO1, GREB1L, SCNN1G, MYBL1, TMEM238, NOP14, AHCYL1, KCTD11, FAM171B, GGCT,
FITM2, RUNX2, WDR70, SPOCK1, MAPT, RNPEPL1, MFSD8, H4C6, SLC9A4, ICOSLG, FAM20A, NBN, TGM2, DLG3, PSMD11, SNPH, TRIM14, LIN9, FAF1, HOOK2, AGO1, IFIT2, TCF25, HPDL, LRP2BP,
CCDC6, ERC2, CNNM4, AK3, GDA, SLC5A11, STEAP1, PFDN5, UBE2QL1, SNRPD1, SLC46A3, DAPK2, ANKRD13D, IRF4, CPEB3, KRT78, CERCAM, GRB14, BBS10, MRPL34, PPARG, SYS1, NGDN, CYB561A3, PCP4,
TGFA, CDKN2B, EEF1E1, CMTM3, ERCC4, THRA, PTPRE, PTS, H2AX, OLFML3, SWAP70, HOXA10, DUSP23, MAP7, AFAP1L2, CCDC142, ABR, FHIP2A, NOP10, CHRNA7, SH3GLB1, CIAO3, YTHDC2, MIEN1, GLTP,
UCHL5, SNAI2, SGPL1, RAI1, DPY19L4, ZFHX3, RRAGB, SLC52A3, RRM2, DCAF12L1, SMIM13, RHOT2, SMYD2, ABCD4
